adenoiditis
Rattus norvegicus, Rat Genome Database disease ontology annotations

An upper respiratory tract disease which involves inflammation, pain, and swelling of the adenoid tissue due to the infection by bacteria and viruses. It occurs primarily in children and may be secondary to an allergy, infection of nose or throat and an obstruction of the eustachian tube. The infection has symptom pain, has symptom redness, has symptom swelling, and has symptom difficulty swallowing.

Identifier: DOID:0050145
Synonyms: chronic adenoiditis
Parent terms: is a upper respiratory tract disease
Evidence codes: ISO sequence orthology

Genes annotated directly (1):
- Notch1 (notch receptor 1): ISO from ClinVar PMID:25741868
